microRNA set: Arhgap39
Species: Mus musculus
Database: miEAA, NPInter mature

microRNAs (1):
mmu-miR-5129-3p
